Gene list: GOBP_CELL_CELL_JUNCTION_MAINTENANCE
Species: Mus musculus
Database: MSigDB 2026.2.Mm, GO biological process
Description: cell-cell junction maintenance
Exact source: GO:0045217

Members (28):
Plekha7, Epb41l3, Afdn, Fermt2, Pkp1, Shroom2, Kirrel1, Dsp, Inava, Mpz, Dsc1, Cntnap1, Tjp1, Lypd10, Kifc3, Prtn3, Camsap3, Lypd11, Pard6a, Cd177, Csf1r, Whrn, Pkp2, F2r, Cldn3,
Vdr, F2rl1, Mtss1
